GO term: methyltransferase complex
Species: Bos taurus
Database: Gene Ontology annotations
Description: A protein complex that possesses methyltransferase activity.
Identifier: GO:0034708
Parent terms: is a transferase complex; part of intracellular anatomical structure
Child terms with annotated genes: methylosome (11); histone methyltransferase complex (55); RNA N6-methyladenosine methyltransferase complex (9); tRNA methyltransferase complex (12); mRNA cap methyltransferase RNMT:RAMAC complex (1)
Aspect: cellular component
Evidence codes: IEA electronic annotation

Genes annotated directly: part of, IEA (5):
- RIOK1 (RIO kinase 1)
- RBFA (ribosome binding factor A)
- METTL15 (methyltransferase like 15)
- THUMPD2 (THUMP domain containing 2)
- RNMT (RNA guanine-7 methyltransferase)

Further genes annotated to more specific terms (84):
- AEBP2 (AE binding protein 2)
- ASH2L (ASH2 like, histone lysine methyltransferase complex subunit)
- BACC1 (BPTF associated chromatin complex component 1)
- BOD1L1 (biorientation of chromosomes in cell division 1 like 1)
- CBLL1 (Cbl proto-oncogene like 1)
- CHD8 (chromodomain helicase DNA binding protein 8)
- CLNS1A (chloride nucleotide-sensitive channel 1A)
- COPRS (coordinator of PRMT5 and differentiation stimulator)
- CXXC1 (CXXC finger protein 1)
- DNMT3L (DNA methyltransferase 3 like)
- DPY30 (dpy-30 histone methyltransferase complex regulatory subunit)
- DYDC1 (DPY30 domain containing 1)
- DYDC2 (DPY30 domain containing 2)
- E2F6 (E2F transcription factor 6)
- EED (embryonic ectoderm development)
- EPOP (elongin BC and polycomb repressive complex 2 associated protein)
- EZH1 (enhancer of zeste 1 polycomb repressive complex 2 subunit)
- EZH2 (enhancer of zeste 2 polycomb repressive complex 2 subunit)
- HCFC1 (host cell factor C1)
- HCFC2 (host cell factor C2)
- HDAC2 (histone deacetylase 2)
- HSD17B10 (hydroxysteroid 17-beta dehydrogenase 10)
- INO80C (INO80 complex subunit C)
- KAT8 (lysine acetyltransferase 8)
- KDM1A (lysine demethylase 1A)
- KDM6A (lysine demethylase 6A)
- KDM6B (lysine demethylase 6B)
- KMT2A (lysine methyltransferase 2A)
- KMT2B (lysine methyltransferase 2B)
- KMT2C (lysine methyltransferase 2C)
- KMT2D (lysine methyltransferase 2D)
- LAS1L (LAS1 like ribosome biogenesis factor)
- MCRS1 (microspherule protein 1)
- MEN1 (menin 1)
- METTL1 (methyltransferase 1, tRNA methylguanosine)
- METTL14 (methyltransferase 14, N6-adenosine-methyltransferase non-catalytic subunit)
- METTL3 (methyltransferase 3, N6-adenosine-methyltransferase complex catalytic subunit)
- METTL4 (methyltransferase 4, N6-adenosine)
- METTL5 (methyltransferase 5, N6-adenosine)
- MGA (MAX dimerization protein MGA)
- PAGR1 (PAXIP1 associated glutamate rich protein 1)
- PAXIP1 (PAX interacting protein 1)
- PHF1 (PHD finger protein 1)
- PHF19 (PHD finger protein 19)
- PHF20 (PHD finger protein 20)
- PRMT5 (protein arginine methyltransferase 5)
- PRPF31 (pre-mRNA processing factor 31)
- RBBP4 (RB binding protein 4, chromatin remodeling factor)
- RBBP5 (RB binding protein 5, histone lysine methyltransferase complex subunit)
- RBBP7 (RB binding protein 7, chromatin remodeling factor)
- RBM15 (RNA binding motif protein 15)
- RBM15B (RNA binding motif protein 15B)
- RCOR1 (REST corepressor 1)
- RNF2 (ring finger protein 2)
- RUVBL1 (RuvB like AAA ATPase 1)
- RUVBL2 (RuvB like AAA ATPase 2)
- SARS1 (seryl-tRNA synthetase 1)
- SETD1A (SET domain containing 1A, histone lysine methyltransferase)
- SETD1B (SET domain containing 1B, histone lysine methyltransferase)
- SIRT1 (sirtuin 1)
- SNRPB (small nuclear ribonucleoprotein polypeptides B and B1)
- SNRPD1 (small nuclear ribonucleoprotein D1 polypeptide)
- SNRPD2 (small nuclear ribonucleoprotein D2 polypeptide)
- SNRPE (small nuclear ribonucleoprotein polypeptide E)
- SNRPF (small nuclear ribonucleoprotein polypeptide F)
- SNRPG (small nuclear ribonucleoprotein polypeptide G)
- SUZ12 (SUZ12 polycomb repressive complex 2 subunit)
- TAF4 (TATA-box binding protein associated factor 4)
- TAF6 (TATA-box binding protein associated factor 6)
- TAF7 (TATA-box binding protein associated factor 7)
- TAF9 (TATA-box binding protein associated factor 9)
- THUMPD3 (THUMP domain containing 3)
- TRMT10C (tRNA methyltransferase 10C, mitochondrial RNase P subunit)
- TRMT11 (tRNA methyltransferase 11 homolog)
- TRMT112 (tRNA methyltransferase activator subunit 11-2)
- TRMT6 (tRNA methyltransferase 6 non-catalytic subunit)
- TRMT61A (tRNA methyltransferase 61A)
- TRMT61B (tRNA methyltransferase 61B)
- VIRMA (vir like m6A methyltransferase associated)
- WDR4 (WD repeat domain 4)
- WDR5 (WD repeat domain 5)
- WDR77 (WD repeat domain 77)
- WTAP (WT1 associated protein)
- ZNF335 (zinc finger protein 335)
